# ERBB4-EGFR complex

Organism: Homo sapiens
Source: Enrichr library Jensen COMPARTMENTS
Set type: proteins located in a subcellular compartment
Resource: http://compartments.jensenlab.org/

Genes (10):
- CBL (Cbl proto-oncogene)
- CTH (cystathionine gamma-lyase)
- EGFR (epidermal growth factor receptor)
- ERBB4 (erb-b2 receptor tyrosine kinase 4)
- NRG1 (neuregulin 1)
- PTGS2 (prostaglandin-endoperoxide synthase 2)
- STAMBP (STAM binding protein)
- TRIB3 (tribbles pseudokinase 3)
- TXNIP (thioredoxin interacting protein)
- USP8 (ubiquitin specific peptidase 8)
